Organism: Homo sapiens
Source: Human Protein Atlas

Genes (2):
- ASMT (acetylserotonin O-methyltransferase)
- AANAT (aralkylamine N-acetyltransferase)

Gene class: Melatonin biosynthesis
